Organism: Homo sapiens
Source: miEAA, miRPathDB GO Molecular function mature

microRNAs (33):
- hsa-let-7a-5p
- hsa-miR-125a-5p
- hsa-miR-126-3p
- hsa-miR-1276
- hsa-miR-138-5p
- hsa-miR-139-5p
- hsa-miR-145-5p
- hsa-miR-146a-3p
- hsa-miR-146a-5p
- hsa-miR-151a-3p
- hsa-miR-155-5p
- hsa-miR-15a-5p
- hsa-miR-195-5p
- hsa-miR-199a-5p
- hsa-miR-200a-3p
- hsa-miR-21-5p
- hsa-miR-214-3p
- hsa-miR-221-3p
- hsa-miR-2681-5p
- hsa-miR-34a-5p
- hsa-miR-363-5p
- hsa-miR-3940-5p
- hsa-miR-448
- hsa-miR-4483
- hsa-miR-4507
- hsa-miR-4766-5p
- hsa-miR-497-5p
- hsa-miR-5004-3p
- hsa-miR-574-3p
- hsa-miR-6745
- hsa-miR-6822-3p
- hsa-miR-760
- hsa-miR-8057

microRNA set: protein heterodimerization activity
